Gene set: PMC9710780-pone.0278155.s001.xlsx-Down-reg DEG-Oli
Species: Homo sapiens
Database: Enrichr library Rummagene signatures
Study: PMC9710780
Set type: gene sets mined from supplementary tables of open-access papers
Resource: https://rummagene.com/

Labelled down (23):
PLEKHH1, SRCIN1, SEC14L5, GSN, MBP, SLC25A13, FA2H, MVB12B, ANKS1B, COBL, ST18, SLC24A2, PPP1R12B, MACROD2, MYO1D, ABCA2, DAAM2, RASGRF2, LDB3, SEMA4D, TJP1, MAGI1, PDE8A
